# cholesterol transport (GO:0030301)

Organism: Danio rerio
Source: FishEnrichr library GO Biological Process GeneRIF Predicted zscore
Set type: genes predicted for the term from their co-expression with genes already linked to it

Genes (73):
eepd1, ihha, tfa, apoa4b.1, fn1b, cat, elovl2, ildr1b, igfbp1a, cxadr, plxnb2a.1, sdc2, furina, hamp, rhoua, dio1, kcng4b, slc26a2, cdo1, pgrmc1, tsc2, cyp3a65, asah2, cldn15lb, dio2,
leg1.2, irf3, angptl3, esr2b, igfbp2a, hsd17b4, foxa2, onecutl, apoba, myo1b, ar, nr5a2, tm4sf5, aldh1l1, rbp4, leg1.1, igf1, esr2a, hnf1ba, mttp, gapdh, sod1, met, th2, pllp,
ezra, abcc4, tfr2, tm4sf4, slc16a7, osbpl2b, fgf19, gamt, agt, cyp27b1, f10, park7, gpx4a, lnx2b, gcgra, csad, aldh7a1, shbg, mthfd1b, cyp1a, slc31a1, grna, sigirr
